Set: PMC8724546-Table1.XLSX-Up-regulated Gene list-Up-regulated Gene List
Species: Homo sapiens
Database: Enrichr library Rummagene signatures
Study: PMC8724546
Set type: gene sets mined from supplementary tables of open-access papers
Resource: https://rummagene.com/

Labelled up (518):
MT1X GPS1 GRWD1 PUS1 NDUFB7 HIP1R USP5 PFDN5 ESRRG MAPK11 AP2S1 EXOSC4 SMARCB1 WDR62 RPL27 MGMT SPG7 NDUFB10 PIF1 ETV4 NOP53 NCAPH2 NMT1 DLGAP4 LIG1
RPS19BP1 ZNRD2 PSMC3 TOMM22 LYAR GAPDH RRP1 CXCL2 CDCP1 TSSC4 RUNX3 BRD9 CWF19L2 E2F1 MCM2 CDC37 CSNK1E TACC3 KPTN SMARCA4 S100A16 RILP ITPA SRM THOC3
ADGRE2 PELP1 CDC42EP1 MCRIP1 GIGYF1 KLHDC4 MRPS2 COPE MKI67 H2AZ1 FAM241B FXYD5 CCDC86 GPT2 ADGRE5 FBXW9 TUBB3 SOCS3 PRKCSH TRAPPC2L GSDMD MPDU1 CENPM KCTD17 WDR74
PYCR1 EIF4EBP1 SNF8 DHRS4 RHOT2 UHRF1 ADORA2B TAPBP KXD1 HMGA1 IL6R PSMG3 ZNF335 BLVRB SGO1 PTGES HES1 CST3 KIF18B TIMM44 MFSD12 DGCR6L CFL1 MRPL12 POC1A
CDPF1 HDHD5 RPS15 TBC1D22A VPS51 APOC1 CD68 RPSA TUBA1C MCM5 UQCRC1 KRTCAP2 BRD2 ZNF341 COPS9 EFHD2 FPGS RPLP2 SFN MCM3 TPRA1 APOL6 TBC1D10B TMEM132A ROBO3
EBNA1BP2 DOHH CRELD2 RECQL4 MRPL11 EHMT2 DGCR6 CCDC9 ETFB MUC5AC ST3GAL1 RRM2 MAP2K3 NCLN NDUFB2 MOB2 CDK10 PFDN6 NOP16 CLIC1 CBS CHCHD10 MCRIP2 PPP4C RPL29
APRT MPST HRAS S100A4 KIFC1 TPTEP2-CSNK1E PMF1-BGLAP MRPL23 CHTF18 CCHCR1 CDC20 PLIN3 MCM7 RRP12 RBM10 NUDT1 AURKAIP1 MAP2K7 FAM110A FST CLN6 PCLAF NDUFA13 EHBP1L1 CDC42EP2
DUS3L RBMX2 JRK ZNF692 PPM1F ATP6V0B TIPE1 FAM174C NF2 TIMM10 RPS5 POLD1 NASP TPI1 WNT7B YJU2 MT2A SMOC1 IGFBP1 ATAD3C PSMB3 RANGAP1 OSGIN1 HSP90AA1 RPLP1
CEP131 TUBA1A IFI35 GFOD1 PMF1 CBX6 FARSA DDX11L8 PAXX COLGALT1 SAMD5 RPS2 MYBL2 TMSB10 KCNN4 BOP1 SPAG5 CXCL5 ALDOA PXDN RAB11B PRMT1 SLX9 NTHL1 ATOX1
ORAI1 RIN1 ARHGDIA MAD1L1 E2F2 NOC2L XYLT2 ZNF593 TFAP4 PRDX5 BSG ATAD3A CNPY3 CENPB PTTG1 MLKL CCDC167 NR2F6 H2AX ISG15 COX4I1 RNPEPL1 PHGDH UBE2S TRAP1
ASPHD1 MRM1 FSTL3 FAHD1 ATP13A1 SLC25A1 IER2 STK32B BRMS1 PSMD4 GFPT2 CHAF1A TRIM56 SCAMP4 HAUS7 NDUFS5 FDX2 CCDC88B KCNF1 HCFC1 LMNA SPAG7 UBXN1 CCL5 CXCL1
MARVELD1 METTL26 B3GAT3 SNAPC2 UNC13D NHP2 AURKB ARMC6 DHRS4L1 PTTG3P RUVBL2 TRIM28 SH3GL1 ERI3 NGEF IFT27 SF3B5 PPP1CA SLC1A5 EBP CD81 AARSD1 GPAA1 COA3 SART1
KIAA0930 ISOC2 TLE5 CXCL3 PRPF31 BIRC5 TSPAN14 ORAI2 FOSL1 BRCA1 MIS18A DTYMK STK32C ANGPTL4 EEF1D SHISA9 LGALS3BP CDT1 CCNF EMP3 CNN2 FAM193B HSP90AA4P HSPBP1 IER3
TECR IKZF1 GAMT CLSPN RPS28 BBLN POLR2L NHERF2 INHBA MRPL38 RMI2 DRAP1 CHID1 GUCA1B TRMT61A TCOF1 STC2 PDXP MYADM PTTG2 FCHO1 TIMP1 EIF3K WDR46 SRRT
DDX11 METTL1 GINS2 TEAD4 CDC34 CAMKK1 RPS14 DNMT1 ANKRD39 TUBA1B GSTP1 PNPLA6 TK1 PRADC1 TAF15 S100A6 BCAT2 CCNB1 PTGES3L-AARSD1 HINT2 GAS2L1 DPP9 SNRNP25 RPS9 MICOS13
ITGB4 TEDC1 PRR11 SIGIRR TUBB TEX264 SELENOO ANK1 CWC25 RTF1 KIF22 RAC3 CCDC124 TOR4A LGALS1 NDUFS8 CCNQ FXYD2 MTFP1 MROH6 GOLGA7B MEGF6 DDX39A CACNG8 RPL23
TONSL GADD45GIP1 RRP7A CPNE7 MRPL28 TSPO SMTN RHOG ATP5F1D BIN1 LMAN2 EIF3G TBL3 EWSR1 TGFB1 NOVA1 INAFM1 POLRMT LAMTOR4 FA2H COX8A LMF2 SMOX NCOR1 PTDSS2
EIF6 SUV39H1 WDR13 GPATCH4 CDCA5 CXCL6 POLR1H RRP7BP SAPCD2 PAFAH1B3 UBE2C PES1 INTS1 CTSD CD320 GSTO1 DISC1 CAPG TAB1 SOX4 PSRC1 MVD NDUFV1 STXBP2 P3H3
MBD3 DDX41 NOSIP SH3BGRL3 PSMB6 PSMD13 TMEM158 ELOF1 PLK1 OPHN1 STMN1 FEN1 PEMT FHOD1 MRPL27 DDX12P TOP1MT CDK5RAP3 RAVER1 ABCC9 PPP1R14B RPL36 TIMELESS DHRS4L2 IGFBP6
BAIAP2L2 PADI3 FBLN1 NUDC RFC2 BLOC1S1 MCAT RPSA2 XAB2 SH2B1 DPP7 PNKP QTRT1 BCL7C HPCAL1 BAIAP2 ACSS1 ATAD3B RASSF7 PHB1 TRIM11 FBL CEP250 TMED1 SDF2L1
AUP1 NARF DCTN3 GATD1 WDR45 ENKD1 ECSIT YIF1A TRMT1 CD44 ACOT7 COMMD4 RPL18A SAC3D1 HSPA1A TUBB4B TBCD NT5DC2
